Organism: Homo sapiens
Source: Harmonizome dataset GeneRIF Biological Term Annotations
Set type: biological term
Association: gene-biological term associations from literature-supported statements describing functions of genes
Measurement: association by literature curation

Genes (96):
- ACVR2B (activin A receptor type 2B)
- ADA (adenosine deaminase)
- ALK (ALK receptor tyrosine kinase)
- ANXA1 (annexin A1)
- ANXA2 (annexin A2)
- ANXA3 (annexin A3)
- APC (APC regulator of Wnt signaling pathway)
- APOE (apolipoprotein E)
- AQP5 (aquaporin 5)
- ATP5F1B (ATP synthase F1 subunit beta)
- ATXN10 (ataxin 10)
- BLM (BLM RecQ like helicase)
- BRK1 (BRICK1 subunit of SCAR/WAVE actin nucleating complex)
- CA3 (carbonic anhydrase 3)
- CD44 (CD44 molecule (IN blood group))
- CD68 (CD68 molecule)
- CDH1 (cadherin 1)
- CDKN2A (cyclin dependent kinase inhibitor 2A)
- CHRM3 (cholinergic receptor muscarinic 3)
- CNP (2',3'-cyclic nucleotide 3' phosphodiesterase)
- COL1A1 (collagen type I alpha 1 chain)
- CRP (C-reactive protein)
- CSF2RA (colony stimulating factor 2 receptor subunit alpha)
- CTSD (cathepsin D)
- CYP3A4 (cytochrome P450 family 3 subfamily A member 4)
- EEF2 (eukaryotic translation elongation factor 2)
- EML4 (EMAP like 4)
- ENOX1 (ecto-NOX disulfide-thiol exchanger 1)
- ERBB2 (erb-b2 receptor tyrosine kinase 2)
- ERBB4 (erb-b2 receptor tyrosine kinase 4)
- FGB (fibrinogen beta chain)
- FGFR3 (fibroblast growth factor receptor 3)
- GALNT14 (polypeptide N-acetylgalactosaminyltransferase 14)
- GHSR (growth hormone secretagogue receptor)
- GNA11 (G protein subunit alpha 11)
- GSTM1 (glutathione S-transferase mu 1)
- HMGA1 (high mobility group AT-hook 1)
- HNRNPU (heterogeneous nuclear ribonucleoprotein U)
- HSPA5 (heat shock protein family A (Hsp70) member 5)
- HSPA8 (heat shock protein family A (Hsp70) member 8)
- HSPB1 (heat shock protein family B (small) member 1)
- IDE (insulin degrading enzyme)
- IGFBP3 (insulin like growth factor binding protein 3)
- IKBKB (inhibitor of nuclear factor kappa B kinase subunit beta)
- IL23A (interleukin 23 subunit alpha)
- IL4 (interleukin 4)
- IL6 (interleukin 6)
- ITGA1 (integrin subunit alpha 1)
- KCNJ11 (potassium inwardly rectifying channel subfamily J member 11)
- KLK2 (kallikrein related peptidase 2)
- KLK3 (kallikrein related peptidase 3)
- KRT19 (keratin 19)
- LCE3B (late cornified envelope 3B)
- LCE3C (late cornified envelope 3C)
- MALAT1 (metastasis associated lung adenocarcinoma transcript 1)
- MIR150 (microRNA 150)
- MIR181B1 (microRNA 181b-1)
- MIR21 (microRNA 21)
- MKRN1 (makorin ring finger protein 1)
- MMP9 (matrix metallopeptidase 9)
- MSMB (microseminoprotein beta)
- NAGS (N-acetylglutamate synthase)
- NME3 (NME/NM23 nucleoside diphosphate kinase 3)
- NOS3 (nitric oxide synthase 3)
- NRF1 (nuclear respiratory factor 1)
- OR10G4 (olfactory receptor family 10 subfamily G member 4)
- PALB2 (partner and localizer of BRCA2)
- PAX9 (paired box 9)
- PLAAT3 (phospholipase A and acyltransferase 3)
- PRDX3 (peroxiredoxin 3)
- PRDX4 (peroxiredoxin 4)
- PRKACB (protein kinase cAMP-activated catalytic subunit beta)
- PSEN2 (presenilin 2)
- PTP4A3 (protein tyrosine phosphatase 4A3)
- PTPN1 (protein tyrosine phosphatase non-receptor type 1)
- PTTG1 (PTTG1 regulator of sister chromatid separation, securin)
- RBP4 (retinol binding protein 4)
- RETREG3 (reticulophagy regulator family member 3)
- RNF34 (ring finger protein 34)
- RTN4 (reticulon 4)
- SERPINA1 (serpin family A member 1)
- SLC6A2 (solute carrier family 6 member 2)
- SNCA (synuclein alpha)
- SOD2 (superoxide dismutase 2)
- SOST (sclerostin)
- SOX9 (SRY-box transcription factor 9)
- SP1 (Sp1 transcription factor)
- STAT1 (signal transducer and activator of transcription 1)
- TALDO1P1 (transaldolase 1 pseudogene 1)
- TGFBR2 (transforming growth factor beta receptor 2)
- TP53 (tumor protein p53)
- TRIM8 (tripartite motif containing 8)
- USP19 (ubiquitin specific peptidase 19)
- VHL (von Hippel-Lindau tumor suppressor)
- YES1 (YES proto-oncogene 1, Src family tyrosine kinase)
- ZFPM1 (zinc finger protein, FOG family member 1)

Set: verified
